Organism: Homo sapiens
Source: Enrichr library PFOCR Pathways 2023
Set type: genes read from a pathway figure of a published paper
Resource: https://pfocr.wikipathways.org/

Genes (16):
- FGFRL1 (fibroblast growth factor receptor like 1)
- STAT1 (signal transducer and activator of transcription 1)
- STAT3 (signal transducer and activator of transcription 3)
- TK1 (thymidine kinase 1)
- ETV5 (ETS variant transcription factor 5)
- FOXO1 (forkhead box O1)
- CRKL (CRK like proto-oncogene, adaptor protein)
- SHB (SH2 domain containing adaptor protein B)
- GRB2 (growth factor receptor bound protein 2)
- GRB14 (growth factor receptor bound protein 14)
- TK2 (thymidine kinase 2)
- DUSP6 (dual specificity phosphatase 6)
- GAB1 (GRB2 associated binding protein 1)
- ETV4 (ETS variant transcription factor 4)
- CBL (Cbl proto-oncogene)
- TSC2 (TSC complex subunit 2)

Gene list: PMC4393358 F3
Study: PMC4393358
